Organism: Schizosaccharomyces pombe
Source: Gene Ontology annotations
Aspect: molecular function
Evidence codes: EXP inferred from experiment

Shown not to apply (1):
- SPOM_SPAC8E11.10 (sorbose reductase): enables, EXP PMID:31132130

GO term: mannitol 2-dehydrogenase (NADP+) activity
Catalysis of the reaction: D-mannitol + NADP+ = D-fructose + H+ + NADPH.
Identifier: GO:0050085
Parent terms: is a oxidoreductase activity, acting on the CH-OH group of donors, NAD or NADP as acceptor
